Organism: Gallus gallus
Source: Gene Ontology annotations
Aspect: biological process
Evidence codes: IEA electronic annotation

Genes annotated directly (2):
- HSPB1 (heat shock protein family B (small) member 1): involved in, IEA
- TLR4 (toll like receptor 4): involved in, IEA

GO term: intestinal epithelial structure maintenance
A tissue homeostatic process required for the maintenance of the structure of the intestinal epithelium.
Identifier: GO:0060729
Synonyms: epithelial structure maintenance of intestine; maintenance of intestinal epithelium
Parent terms: is a maintenance of gastrointestinal epithelium
